# PMC5245798-pgen.1006538.s025.xlsx-Sheet1-GBX2 GBX2

Organism: Homo sapiens
Source: Enrichr library Rummagene transcription factors
Set type: gene sets mined from supplementary tables of open-access papers
Resource: https://rummagene.com/

Genes (84):
SULF1 SHISA2 PKDCC CDC25B FZD7 HSPB7 FBLN2 YRDC ROR2 NUAK1 MEX3A SOX11 DLC1 MYO1D ZNF219 NOTCH1 TK1 NPTX2 EXD2 FJX1 CDX2 ASB10 RBM38 KLHDC10 BCAR3
CNFN SP5 SOCS3 BCO2 MACF1 SH3GL2 P2RY1 ADA ABCB9 GRAMD1A HEBP2 HES5 ENC1 PRRT4 IL4I1 RBM44 ARHGAP30 TRAF2 PSAT1 ACAA2 KIRREL1 GLUL CRABP2 NRARP IL17RD
IFFO2 COL17A1 GFRA1 PLOD2 TBXT NCKAP5L KREMEN2 EPB41L3 MTFP1 STK40 ZC3H12A CCN2 CDC42SE2 COL9A3 BCS1L GMNN S1PR1 ZHX2 SOX9 ARHGAP45 PHLDB1 LRIG3 ACOD1 KLF2 TMEM45B
RETN EMX2 NEDD9 NRBF2 CCNE2 SMTN HEY1 TAPBP CDK5R1

Study: PMC5245798
